Organism: Homo sapiens
Source: ChEA3 tissue library, skin
Content: genes co-expressed with the factor in samples of this tissue

Co-expressed genes (300):
RP11-647O20.1, RP11-2P2.1, RP11-751L19.1, RP11-1113L8.7, KRT8P6, SMARCE1P7, RP11-78E6.1, LSM3P2, RP11-678G14.5, KRT8P33, RO60, ZNF644, RP11-91K8.2, CTD-2561J22.1, ZNF836, RLIM, ZKSCAN2, RPL9P30, PTAR1, REV1, TNRC18P2, RP11-100G15.10, KRT8P39, CEP192, KRT8P10,
WDR89, RP3-343K2.4, RP11-432B6.1, SLF2, RICTOR, XRN2, RLF, ZNF141, NOL11, ERCC6L2, WRN, CTB-51E13.1, ZNF354C, ZNF322, CTD-2349P21.1, ZNF852, RPL5P7, HSPE1P11, RP11-144G6.13, RP11-295H24.3, RIF1, NAALADL2, HMGN2P47, SRFBP1, PHF3,
MGA, CTD-3162L10.5, FGD4, MYL6P4, ZNF808, TAS2R64P, PIK3C2A, RP11-84H6.1, CEP85L, SKIL, LIMD1, RANBP2, ZNF460, PTPN4, CBX5, MARCHF7, DCAF13P2, ZNF69, DHX29, ZBTB44, BRWD1, STAG1, H4C3, LTN1, KIAA1586,
NUP43, ZNF845, MTR, DHX15, RP11-332E4.1, JMJD1C, SDHCP2, HMGN1P28, GLYATL2, RP11-529A4.4, ANKRD36, CKMT2, RP11-673D15.9, MDN1, TTC21B, RP11-417B4.3, RELL1, FANCL, ORC2, ZNF544, ZNF33A, CEBPZ, NPAT, RPS23P5, RPL7,
ZNF417, CENPC, ASNSD1, PHIP, RP4-667H12.4, SLF1, SENP5, RNGTT, TOGARAM1, RBL1, RALGAPA1, UHMK1, RNF169, RAB3GAP2, AC006028.11, ZNF670, ZBTB37, SMCHD1, SETDB2, AFG2A, CASP8AP2, AC002553.4, TASOR2, HAPSTR1, BCAT1,
ATR, RPS21P1, DMXL1, TRAPPC8, RP11-317B17.4, PNPT1P1, CEP350, ZNF121, RPL30P13, SBNO1, XRCC5, BLTP1, CEP70, ZNF124, NLGN1, ATP8A1, ATRNL1, NDUFS5P1, TRMT5, KANSL1L, TAS2R10, CRYBG3, DMXL2, BCLAF1, PIK3R4,
DYNC2H1, LA16C-17H1.3, FNTAP1, ZNF84, BNIP3P26, AC022819.1, AC006499.1, LONP2, AC005255.3, DDX6, QSER1, SP3, AC008173.1, NEU3, CTD-2320J21.1, NUP155, MSH6, MATR3, PGM3, BIRC2, H1-3, ABRA, RANBP6, MTF2, ARHGAP42,
CHD1, MKLN1, WASHC4, ALMS1, LRPPRC, HELLS, NUDT13, PCM1, FAM111A, BCRP7, ULK4, G3BP1, TUT4, SPAST, RP11-73B8.2, AKAP9, TMF1, ZNF195, GPBP1, ZNF254, LCOR, AC112497.1, CTD-3107M8.2, RPL21P131, CHML,
VPS54, SET, NSFP1, AC098826.4, SF3B1, GNA13, KIF2A, RP11-508N12.3, PRIM2, PLRG1, MRPS30, SETX, GCNT2, SP4, RP11-51L5.3, RP11-681H10.1, LDHB, SMC6, DENND4C, RP11-627K11.3, HERC1, PTPRG, FBXL4, XPO4, UBR5,
RP11-641A6.5, ZNF451, STAM2, TAS2R30, ATL3, LRP6, PPP1R9A, RP11-160N1.11, DISC1, AP004289.1, AC007283.4, STARD3NL, KLF12, RP4-669P10.19, H2AC10P, RP11-621H8.1, MPDZ, GGNBP1, SMAD5, ZNF267, ZNF718, DHX36, SLC30A6, CDC42, EIF2A,
RP11-123C21.1, RPL5P5, PFDN4, PTPRJ, STK17B, RP11-89K11.1, TAOK1, RP4-781L3.1, NEK4, GNL3L, ZNF638, AL513412.1, GCNT1P3, ATM, LMO1, HPS3, AGTPBP1, HPS5, RP11-168A11.4, VMA21, ZNF551, HACD3, C5, ASCC3, TAS2R20,
RPS4XP14, PRIM1, ZNF92, NSD3, MSH2, AC097463.1, WDR7, BATF3, AC009274.6, DIAPH2, STEAP1B, RP11-325E14.5, CLTC, RP11-798K23.5, RAPGEF6, RGPD5, RP1-6P5.2, FOCAD, CH17-248H7.3, PPIAP29, ZFP1, HMGB3P26, RP11-25C15.1, RPSAP41, VPS8

Transcription factor: ZNF484 (zinc finger protein 484)
